glutamate metabolic process (GO:0006536)
Drosophila melanogaster, FlyEnrichr library GO Biological Process 2018

Set type: genes annotated to a Gene Ontology biological process

Genes (9):
- CG9674 (uncharacterized protein)
- Gad1 (Glutamic acid decarboxylase 1)
- Gdh (Glutamate dehydrogenase)
- GLS (Glutaminase)
- Got1 (Glutamate oxaloacetate transaminase 1)
- Got2 (Glutamate oxaloacetate transaminase 2)
- Gs2 (Glutamine synthetase 2)
- Oat (Ornithine aminotransferase precursor)
- slgA (sluggish A)
